MP_SMALL_SPLEEN
Mus musculus, MSigDB 2026.2.Mm, Mammalian Phenotype Ontology

decreased spleen size

Exact source: MP:0000692

Members (426):
Abcc10, Abcc4, Abhd13, Abl1, Acvr2b, Adamts2, Adamtsl3, Adh6a, Adnp2, Afdn, Agtpbp1, Ahr, Aif1, Akap13, Alox5, Aloxe3, Alpl, Amelx, Amer1, Amtn, Anxa1, Ap1b1, Apobec1, Arg2, Arhgap1,
Arhgef2, Arid5b, Arl16, Asah1, Asb1, Asic2, Asxl1, Atl2, Atm, Atp7a, Atr, B9d2, Bach2, Bag3, Bag4, Bbs5, Bcl2, Bcl6, Blnk, Bltp1, Bmal1, Bmi1, Bnip5, Braf, Brat1,
Brca2, Btk, Cacna2d1, Cacna2d2, Cacnb4, Cacybp, Calb1, Camk4, Card11, Cbx1, Cbx5, Ccdc124, Ccdc25, Ccdc39, Ccn3, Cd2ap, Cd3g, Cdcp2, Cdk6, Cdkn1b, Cep290, Cfap47, Cfap53, Cfc1, Champ1,
Chtop, Cideb, Ciroz, Cited2, Clock, Col10a1, Col27a1, Colec12, Coro1a, Csf1, Cst6, Ctc1, Ctss, Cul4a, Cxadr, Cxcr2, Cxcr4, Cyp1a1, Cys1, Dach2, Dagla, Daw1, Dcaf15, Dcaf5, Dclre1c,
Dcun1d1, Ddost, Dedd, Dicer1, Dnah11, Dnai1, Dnai3, Dnajc11, Dock2, Drd2, Drd3, Duox2, E2f6, Ebf2, Eef1a2, Efemp1, Eif2ak2, Eif4g1, Elavl1, Epha3, Ephb1, Ephb2, Epor, Ercc1, Ercc5,
Esr2, Ets1, Evc2, Ewsr1, Eya2, Faim2, Fancc, Fancg, Fancm, Fastkd2, Faxdc2, Fbxl3, Fbxw18, Fgf13, Fgf23, Fgf7, Fig4, Fkbp11, Flt3l, Fnip1, Focad, Foxn1, Foxr1, Fubp1, Fxr1,
Gabra5, Gabrg1, Galnt13, Garem1, Gars1, Gh, Ghr, Gimap5, Glb1, Glra1, Gon4l, Got2, Gpatch3, Gpatch4, Gpc3, Grb14, Gstk1, Gstz1, Gtf2ird1, Gulo, Hax1, Hcfc2, Hectd3, Hells, Hhip,
Hmgb1, Hook1, Hormad2, Hoxa9, Hoxb4, Hps6, Htra2, Ica1, Icosl, Ifi208, Ifng, Ifngr1, Igf2bp1, Igfbp2, Ighm, Igkc, Igll1, Ikbkg, Il2rg, Il31ra, Il7, Il7r, Ing5, Invs, Jade2,
Jak3, Jarid2, Kat6a, Katnal2, Kcnt1, Kcnt2, Kdm1a, Kdm3a, Kif9, Kit, Kl, Klhl1, Klhl6, Klrk1, Kmt2e, Kremen1, Krtap7-1, Lamp1, Lbr, Lep, Lepr, Lhcgr, Lig4, Lmna, Lrfn2,
Lrrc8a, Lyn, M6pr, Maf, Mcl1, Mdc1, Mdm2, Med28, Megf8, Metap1, Mettl14, Mgst2, Mrgprb2, Msi2, Mst1r, Mstn, Msto1, Mtor, Mybl1, Myc, Naa10, Nedd9, Neurl4, Nexmif, Nfat5,
Nfkb2, Nfkbia, Nhej1, Nkx2-3, Nkx2-5, Nlk, Nlrx1, Nmt1, Nodal, Nol3, Notum, Npr2, Npy1r, Nras, Nsd3, Nsun5, Oas1c, Odad2, Odad3, Ormdl3, Pabir2, Pah, Parl, Pbx1, Pcgf2,
Pclaf, Pcm1, Pcmt1, Pcmtd2, Pdia6, Pdpk1, Pebp1, Pfdn1, Pgcka1, Phc1, Phf20, Phka1, Phrf1, Pias1, Pik3ap1, Pik3cd, Pikfyve, Pitx2, Pknox2, Plxna4, Plxnc1, Pole3, Pole4, Polq, Pou2af1,
Ppil1, Ppp1r18, Prdm8, Prkdc, Prss33, Psap, Psd, Psip1, Pspc1, Psph, Ptp4a1, Ptp4a2, Ptp4a3, Ptprb, Pttg1, Pura, Pus1, Qsox1, Rab13, Rab39b, Rabgap1, Rabl3, Rag1, Rag2, Rassf2,
Rassf5, Rbm20, Rfk, Rhbdf1, Rhobtb3, Rhoh, Rnase11, Rora, Rpgrip1l, Rpl27a, Rps12, Rps27l, Rras2, Rrm2b, Runx1, Satb1, Scg5, Scyl1, Selenbp1, Septin5, Serpini2, Sgpl1, Sinhcaf, Sirt6, Six1,
Skida1, Slc12a5, Slc14a1, Slc19a1, Slc25a46, Slc37a4, Slc40a1, Slc4a10, Slc7a7, Smad3, Snap25, Snd1, Snx27, Sp4, Spink1, Sppl2a, Srd5a2, Srsf5, Sstr2, Stag1, Stat5b, Stk36, Sval1, Tas2r139, Tbc1d32,
Tbc1d4, Tbc1d8b, Tcf21, Tcf3, Tdp2, Tenm4, Tert, Tgfb1, Timp4, Tk1, Tle3, Tle4, Tm4sf20, Tmem225, Tmem248, Tmem263, Tmem45a, Tnfaip8, Tnfaip8l1, Tnfrsf11b, Tnfsf13b, Tnrc18, Tns3, Top2a, Top2b,
Tpo, Traf2, Traf3, Trat1, Trim50, Trim9, Trp53, Trp53bp1, Trp73, Tyk2, Ubqln4, Usp28, Vps13b, Wnt2b, Wwox, Xrcc5, Xrcc6, Zbtb16, Zeb1, Zfp160, Zfp281, Zfp521, Zfp629, Zfpm1, Zic3,
Zscan10
